# vacuolar membrane

Organism: Candida parapsilosis CDC317
Source: Gene Ontology annotations
Aspect: cellular component
Evidence codes: IEA electronic annotation

The lipid bilayer surrounding the vacuole and separating its contents from the cytoplasm of the cell.

Genes annotated directly (3):
- VTI1 (v-SNARE protein): located in, IEA
- TOR1 (phosphatidylinositol kinase-related protein kinase): located in, IEA
- CPAR2_103860 (DNA-binding ATPase): located in, IEA

Further genes annotated to more specific terms (15):
- CPAR2_205010 (TOR complex subunit)
- PTC6 (type 2C protein phosphatase)
- CPAR2_212950 (uncharacterized protein)
- ATG9 (autophagy protein)
- STV1 (Stv1p)
- ATG1 (serine/threonine protein kinase)
- CPAR2_808640 (uncharacterized protein)
- HSE1 (ESCRT-0 subunit protein)
- CPAR2_504120 (uncharacterized protein)
- VMA10 (H(+)-transporting V1 sector ATPase subunit G)
- VMA13 (H(+)-transporting V1 sector ATPase subunit H)
- CPAR2_107960 (amino acid transporter)
- PEP12 (SNAP receptor)
- VPS27 (ESCRT-0 subunit protein)
- IML1 (Iml1p)

Identifier: GO:0005774
Parent terms: is a bounding membrane of organelle; part of vacuole
Child terms with annotated genes: vacuolar proton-transporting V-type ATPase complex (3); Ragulator complex (1); lytic vacuole membrane (11)
